CORUM Protein Complexes
Organism: Homo sapiens
Source: Harmonizome
Proteins participating in complexes by manual literature curation

MSH2-MSH6-PMS2-MLH1 complex: MLH1, MSH2, MSH6, PMS2
SVIP-p97/VCP-DERL1 complex: DERL1, SVIP, VCP
SNARE complex (VAMP2, SNAP25, STX13): SNAP25, STX12, VAMP2
ITGAV-ITGB3 complex: ITGAV, ITGB3
SNARE complex (SNAP23, STX1A): SNAP23, STX1A
WRN-TRF2 complex: TERF2, WRN
Wave-2 complex: ABI1, BRK1, CYFIP1, NCKAP1, WASF2
MDC1-MRE11-RAD50-NBS1 complex: MDC1, MRE11, NBN, RAD50
CHL12-RFC2-5 complex: CHTF18, RFC2, RFC3, RFC4, RFC5
SHARP-CtIP-RBP-Jkappa complex: RBBP8, RBPJ, SPEN
Y14-Magoh complex: MAGOH, RBM8A
Xin-Cdh2-Ctnnb1-Ctnnd1 complex: CDH2, CTNNB1, CTNND1, XIRP1
SMN complex (GEMIN5,2,3,4, SMN): DDX20, GEMIN2, GEMIN4, GEMIN5, SMN1
MDC1-MRN-ATM-FANCD2 complex: ATM, FANCD2, MDC1, MRE11, NBN, RAD50
eIF4AIII-Btz complex: CASC3, EIF4A3
ITGA5-ITGB1-FN-1-NOV complex: FN1, ITGA5, ITGB1, CCN3
  A protein complex that consists of an alpha5-beta1 integrin complex bound to fibronectin and the extracellular matrix protein NOV. (Gene Ontology, GO_0071117)
CBF1-HDAC1-SMRT complex: HDAC1, NCOR2, RBPJ
FARP2-NRP1-PlexinA3 complex: FARP2, NRP1, PLXNA3
MED18-MED20-MED29 mediator subcomplex: MED18, MED20, MED29
P-TEFb-SKP2 complex: CCNT1, CDK9, SKP2
Mekk1-Axin complex: AXIN1, MAP3K1
SMARCA2/BRM-BAF57-MECP2 complex: MECP2, SMARCA2, SMARCE1
CycD1-Cdk4 complex: CCND1, CDK4
MSH2-MSH6-PMS1-MLH1 complex: MLH1, MSH2, MSH6, PMS1
Pik3r5-Pik3cg complex: PIK3CG, PIK3R5
ERAP1-ERAP2 complex: ERAP1, ERAP2
ITGA2b-ITGB3-CD47-FAK complex: CD47, ITGA2B, ITGB3, PTK2
  A protein complex that consists of an alphaIIb-beta3 integrin complex bound to the cell surface antigen CD47 and the kinase FAK. (Gene Ontology, GO_0070770)
NCOR-HDAC3 complex: GPS2, HDAC3, NCOR1, TBL1X, TBL1XR1
ITGAV-ITGB6 complex: ITGAV, ITGB6
Prune-GSK3beta complex: GSK3B, PRUNE1
